# Cardiac Arrhythmias

Organism: Rattus norvegicus
Source: Rat Genome Database disease ontology annotations
Further genes annotated only to more specific terms: 477
Evidence codes: IDA direct assay; IEP expression pattern; IMP mutant phenotype; ISO sequence orthology

Any disturbances of the normal rhythmic beating of the heart or MYOCARDIAL CONTRACTION. Cardiac arrhythmias can be classified by the abnormalities in HEART RATE, disorders of electrical impulse generation, or impulse conduction.

Genes annotated directly (173):
- Kcnip2: ISO PMID:11747815
- Oprd1: IDA PMID:10900218
- Chrnb2: ISO from ClinVar PMID:26467025
- Kcna1: ISO from ClinVar PMID:23349320
- Htr4: ISO from CTD PMID:9806222
- Cnnm2: ISO from CTD PMID:23027747
- Nf1: ISO from ClinVar PMID:10678181
- Ugp2: ISO from ClinVar PMID:25741868
- Raf1: ISO from ClinVar PMID:28492532
- Jup: ISO from ClinVar PMID:24033266
- Trnt1: ISO from ClinVar PMID:28492532
- Oprk1 (opioid receptor, kappa 1): IEP PMID:15076225; ISO from CTD PMID:16995444
- Notch1: ISO from ClinVar PMID:16025100
- Sod2: IDA PMID:15454275
- Zswim6: ISO from ClinVar PMID:28492532
- Ep300: ISO from ClinVar PMID:25741868
- Slc25a35: ISO from ClinVar PMID:17576681
- Prkag2: ISO from ClinVar PMID:24033266
- Esr2 (estrogen receptor 2): ISO from CTD PMID:22166976
- Cd36: severity, IMP PMID:22128087
- Bicd2: ISO from ClinVar PMID:28492532
- Ears2: ISO from ClinVar PMID:22492562
- Mre11: ISO from ClinVar PMID:23080121
- Mitf: ISO from ClinVar PMID:10578055
- Ryr2 (ryanodine receptor 2): ISO from CTD; ISO from OMIM; ISO from ClinVar PMID:11159936
- Ank2: ISO PMID:12571597; ISO from ClinVar PMID:15178757
- Nlrp3: ISO from ClinVar PMID:11687797
- Pccb: ISO from ClinVar PMID:28492532
- Cdk5rap2: ISO from ClinVar PMID:27391121
- Polg: ISO from ClinVar PMID:28492532
- Rtn4ip1: ISO from ClinVar PMID:28492532
- Acadvl (acyl-CoA dehydrogenase, very long chain): ISO from ClinVar PMID:11590124
- Mpi: ISO from ClinVar PMID:28492532
- Cacnb2: ISO from ClinVar PMID:23861362
- Dvl1: ISO from ClinVar PMID:25741868
- Prkar1a (protein kinase cAMP-dependent type I regulatory subunit alpha): ISO from ClinVar PMID:11115848
- Sdha: ISO from ClinVar PMID:1492653
- Tango2: ISO from ClinVar PMID:25741868
- Ptpn11: ISO from ClinVar PMID:15520399
- Kcne1: IEP PMID:20381460; ISO from ClinVar; ISO PMID:14561835
- Col1a2: ISO from ClinVar PMID:12362985
- Gfer: ISO from ClinVar PMID:25741868
- Pkp2: ISO from ClinVar PMID:15489853
- Mybpc3: ISO from ClinVar PMID:11499719
- Flcn: ISO from ClinVar PMID:15852235
- Kif1a: ISO from ClinVar PMID:25741868
- Mylk: ISO from ClinVar PMID:25741868
- Cars2: ISO from ClinVar PMID:28492532
- Ace: ISO from CTD PMID:15331425; ISO PMID:16105049
- Traf7: ISO from ClinVar PMID:25741868
- Cep152: ISO from ClinVar PMID:18414213
- Chd8: ISO from ClinVar PMID:25741868
- Pcnt: ISO from ClinVar PMID:28492532
- Map2k4: ISO PMID:21454599
- Cacna1c: ISO from CTD PMID:15454078; ISO from ClinVar PMID:25741868
- Scn2a: ISO from ClinVar PMID:12620097
- Brca2: ISO from ClinVar PMID:21741379
- Gaa: ISO from ClinVar PMID:11071489
- Chek2: ISO from ClinVar PMID:10617473
- Alpl: ISO from ClinVar PMID:10332035
- Aire: ISO from ClinVar PMID:25741868
- Otog: ISO from ClinVar PMID:24033266
- Gtpbp3: ISO from ClinVar PMID:25741868
- Alk: ISO from ClinVar PMID:25741868
- Morc2: ISO from ClinVar PMID:28492532
- Agtr1a: ISO PMID:16105049
- Avp (arginine vasopressin): ISO from CTD PMID:6983645
- Nav3: ISO from ClinVar PMID:25741868
- Gata6: ISO from ClinVar PMID:25741868
- Tgfb2: ISO from ClinVar PMID:22772368
- Pfkm: ISO from ClinVar PMID:25741868
- Chat: ISO from ClinVar PMID:28492532
- Cacna2d2: IMP PMID:28469787
- Tgfb3 (transforming growth factor, beta 3): ISO from ClinVar PMID:25741868
- Atp7b: ISO from ClinVar PMID:10453196
- Ppp2r1a: ISO from ClinVar PMID:25741868
- Septin9: ISO from ClinVar PMID:16186812
- Rlim: ISO from ClinVar PMID:25741868
- Scn4a: ISO from ClinVar PMID:1310898
- Kcne2: IEP PMID:20381460
- Msrb3: ISO from ClinVar PMID:24033266
- Col12a1: ISO from ClinVar PMID:25741868
- Ppa2: ISO from ClinVar PMID:25741868
- Ppp1r1a: ISO from CTD PMID:20071777
- Chit1: ISO from ClinVar PMID:25741868
- Dsp: ISO from ClinVar PMID:16917092
- Slc2a10: ISO from ClinVar PMID:17935213
- Col5a1: ISO from ClinVar PMID:25741868
- Slc4a3: ISO from ClinVar PMID:25741868
- Scn3b: ISO from ClinVar PMID:27435932
- Ankrd1: ISO from ClinVar PMID:19525294
- Agt: ISO from CTD PMID:1654493
- Gnb5: ISO from ClinVar PMID:25741868
- Ext2: ISO from ClinVar PMID:25741868
- Myh7 (myosin heavy chain 7): ISO from ClinVar PMID:12707239
- Akap9: ISO from ClinVar PMID:25741868
- Nos1ap: ISO from ClinVar PMID:25741868
- Mycn: ISO from ClinVar PMID:25741868
- Dtna: ISO from ClinVar PMID:21520333
- Poglut1: ISO from ClinVar PMID:28492532
- Fbn1: ISO from ClinVar PMID:15062093
- Scn10a (sodium voltage-gated channel alpha subunit 10): ISO from ClinVar PMID:25053638
- Coasy: ISO from ClinVar PMID:25741868
- Rrad (RRAD, Ras related glycolysis inhibitor and calcium channel regulator): ISO PMID:17525370
- Scn5a: ISO from ClinVar PMID:10377081; ISO from ClinVar PMID:10508990; ISO from ClinVar PMID:22677073; 8 more
- Kng1: ISO from CTD PMID:2535056
- Kcnn4: ISO PMID:31588225
- Gyg1: ISO from CTD PMID:20357282
- Plod3: ISO from ClinVar PMID:28492532
- Hcn4 (hyperpolarization activated cyclic nucleotide-gated potassium channel 4): ISO from ClinVar PMID:25741868
- Rangrf: ISO from ClinVar PMID:17576681
- Prdm16: ISO from ClinVar PMID:25741868
- Chd7: ISO from ClinVar PMID:16155193
- Gja1: ISO from CTD PMID:18003637 | treatment, IEP PMID:23951191
- Ttn: ISO from ClinVar PMID:25741868
- Naa15: ISO from ClinVar PMID:25741868
- Opa3: ISO from ClinVar PMID:25741868
- Afg2a: ISO from ClinVar PMID:28492532
- Stk11: ISO from ClinVar PMID:25741868
- Eno3: ISO from ClinVar PMID:25741868
- Flna (filamin A): ISO from ClinVar PMID:25741868
- Kcnq1: ISO from ClinVar PMID:1000359; ISO from ClinVar PMID:10024302; ISO from ClinVar PMID:26159999; 12 more
- Creld1: ISO from ClinVar PMID:25741868
- Mpo: ISO from ClinVar PMID:15108282
- Ptgs2: ISO from CTD PMID:19376970
- Col11a2: ISO from ClinVar PMID:28492532
- Kcnj2: ISO from ClinVar PMID:16217063; ISO from CTD PMID:17399643
- Pycr1: ISO from ClinVar PMID:25741868
- Kcnh2: ISO from ClinVar PMID:10086971; ISO from ClinVar PMID:10187793; ISO from CTD PMID:14678746; 3 more
- Mme: ISO from ClinVar PMID:25741868
- Mefv: ISO from ClinVar PMID:10090880
- Tbx19: ISO from ClinVar PMID:25741868
- Oprl1: ISO from CTD PMID:16995444
- Edn1: ISO from CTD PMID:12011762
- Gnai2: treatment, IDA PMID:11941407
- Scn1b: ISO from ClinVar PMID:21994374
- Palb2: ISO from ClinVar PMID:21409391
- Kdm5b: ISO from ClinVar PMID:28492532
- Crp: ISO PMID:11739301
- Ldlr: ISO from ClinVar PMID:10422804
- Col3a1: ISO from ClinVar PMID:21086191
- Runx1: ISO from ClinVar PMID:23753029
- Fbn2 (fibrillin 2): ISO from ClinVar PMID:25741868
- Tnnt2 (troponin T2, cardiac type): ISO from ClinVar PMID:23861362
- Pold1: ISO from ClinVar PMID:25741868
- Etfdh: ISO from ClinVar PMID:16510302
- mt-Atp6: ISO from ClinVar PMID:25741868
- Adm: IDA PMID:16715121
- Gjb2: ISO from ClinVar PMID:10376574
- Sgo1: ISO from CTD PMID:25282101
- Ldb3: ISO from ClinVar PMID:23861362
- Adamts2: ISO from ClinVar PMID:28492532
- Lmna: ISO from ClinVar PMID:10580070; ISO PMID:18182166
- Emc1: ISO from ClinVar PMID:25741868
- mt-Co1: ISO from ClinVar PMID:15647368
- Dsc2: ISO from ClinVar PMID:17576681
- Nras: ISO from ClinVar PMID:25741868
- Kcnn2: ISO from CTD PMID:32909839
- Actn2: ISO from ClinVar PMID:25741868
- Col6a1: ISO from ClinVar PMID:15689448
- Hexa: ISO from ClinVar PMID:12108829
- Kcna5: ISO from ClinVar PMID:25741868
- Nadk2 (NAD kinase 2, mitochondrial): ISO from ClinVar PMID:28492532
- Tnxb: ISO from ClinVar PMID:25741868
- Dock8: ISO from ClinVar PMID:28492532
- Trh: ISO from CTD PMID:6813757
- Myh11: ISO from ClinVar PMID:25741868
- Sacs: ISO from ClinVar PMID:19779133
- Hbb-b1: ISO from ClinVar PMID:11830454
- Smad3: ISO from ClinVar PMID:25741868
- Atm: ISO from ClinVar PMID:17344846
- Myh6: ISO from ClinVar PMID:15735645
- Ryr1: ISO from ClinVar PMID:25741868

Genes annotated directly: ISO from ClinVar (17):
- Apc (APC regulator of WNT signaling pathway)
- Ash1l (ASH1 like histone lysine methyltransferase)
- Crybb2 (crystallin, beta B2)
- Dhx29 (DExH-box helicase 29)
- Galnt2 (polypeptide N-acetylgalactosaminyltransferase 2)
- Hnrnpu (heterogeneous nuclear ribonucleoprotein U)
- Hspb1 (heat shock protein family B (small) member 1)
- Irx5 (iroquois homeobox 5)
- Kcnk3 (potassium two pore domain channel subfamily K member 3)
- Lig3 (DNA ligase 3)
- mt-Nd4 (NADH dehydrogenase 4, mitochondrial)
- Pdx1 (pancreatic and duodenal homeobox 1)
- Qrich1 (glutamine-rich 1)
- Scaf1 (SR-related CTD-associated factor 1)
- Scn11a (sodium voltage-gated channel alpha subunit 11)
- Son (SON DNA and RNA binding protein)
- Stag1 (STAG1 cohesin complex component)

Shown not to apply (1):
- Itga2 (integrin subunit alpha 2): no association, ISO PMID:10822074

Identifier: DOID:9000064
Synonyms: Arrhythmia; Arrythmia; Cardiac Arrhythmia; Cardiac Dysrhythmia
Parent terms: is a heart disease; is a Pathologic Processes
Child terms with annotated genes: Brugada syndrome (43); short QT syndrome (9); atrial fibrillation (225); Simpson-Golabi-Behmel syndrome type 1 (5); chronic atrial and intestinal dysrhythmia (1); Lodder-Merla syndrome type 1 with impaired intellectual development and cardiac arrhythmia (2); TANGO2-related metabolic encephalopathy and arrythmias (2); autosomal recessive limb-girdle muscular dystrophy type 2X (1); ankyrin-B-related cardiac arrhythmia (1); Woodhouse-Sakati syndrome (1); long QT syndrome (181); Ventricular Fibrillation (31); LANGUAGE DELAY AND ATTENTION DEFICIT-HYPERACTIVITY DISORDER/COGNITIVE IMPAIRMENT WITH OR WITHOUT CARDIAC ARRHYTHMIA (1); Cardiac Conduction Disease with or without Dilated Cardiomyopathy 1 (2); Pre-Excitation Syndromes (49); Tachycardia (106); Premature Cardiac Complexes (15); Sinus Arrhythmia (13); Heart Block (44); Cardiac Conduction Defect, Nonprogressive (1); Bradycardia (56)
